leaf guard cell, leaf
Oryza sativa, Plant Cell Marker DataBase

Plant Ontology: PO:0025237
Tissue: leaf

Markers, experimental evidence (1):
- LOC4325560 (potassium channel KAT2-like): PMID 23967316
